# Metastatic Osteosarcoma

Organism: Homo sapiens
Source: Harmonizome dataset DisGeNET Gene-Disease Associations
Set type: disease
Association: gene-disease associations curated from genetic association studies
Measurement: genetic association by data aggregation from genome-wide association and other genetic association studies

Genes (44):
IL24 EDN1 MYC IL1B TBX5 CD44 COL18A1 SEMA4C CEACAM6 RAB27B PDGFRA EGFR TP53 UBD TNF ARHGAP1 CTNNB1 MMP2 EBF2 MDM2 LAMP3 EZR PVR IL2 AREG
TWIST1 AXL ERBB2 RAC1 SRR MET CDK12 CALD1 STX1A FBXW11 CD274 HEY1 KRAS EGF LRP1 MMP9 CCN1 MMP3 SPON1

Link: https://www.disgenet.org/browser/0/1/0/C0278512
